Phenotype: normal protein localization to mitotic spindle midzone
Species: Schizosaccharomyces pombe
Database: PomBase single-locus phenotype annotations
Description: A cell phenotype observed in the vegetative growth phase of the life cycle in which the localization of a protein to the mitotic spindle midzone is normal (i.e. indistinguishable from wild type).
Identifier: FYPO:0004692
Synonyms: normal protein localisation to mitotic spindle midzone; normal protein localization to mitotic spindle midzone during vegetative growth
Parent terms: is a normal protein localization during vegetative growth; is a normal protein localization to spindle
Child terms with annotated genes: normal protein localization to mitotic spindle midzone during anaphase B (8); normal protein localization to mitotic spindle midzone during metaphase (1); normal protein localization to mitotic spindle midzone during prophase (1)

Genes whose perturbation gives this phenotype (2):
- klp2 (kinesin-14 family minus-end directed microtubule motor Klp2): klp2delta (deletion, microscopy) PMID:17254972
- klp9 (kinesin-6 family microtubule motor protein Klp9): klp9-KARAKA (amino_acid_mutation, Not assayed or wild type, microscopy) PMID:31089172

Further genes annotated to more specific terms (8):
- ase1 (antiparallel microtubule cross-linking factor Ase1)
- clp1 (Cdc14 family protein phosphatase Clp1)
- klp6 (kinesin-8 family plus-end directed microtubule motor Klp6)
- klp5 (kinesin-8 family plus-end directed microtubule motor Klp5)
- sgo2 (shugoshin Sgo2)
- imp1 (importin alpha family nuclear import signal receptor adaptor Imp1)
- cdc13 (G2/M B-type cyclin Cdc13)
- dis1 (TOG/XMAP215 microtubule plus end tracking polymerase Dis1)
